Disease: Nontuberculous Mycobacterium Infections
Species: Homo sapiens
Database: Rat Genome Database disease ontology annotations
Description: Infections with nontuberculous mycobacteria (atypical mycobacteria): M. kansasii, M. marinum, M. scrofulaceum, M. flavescens, M. gordonae, M. obuense, M. gilvum, M. duvali, M. szulgai, M. intracellulare (see MYCOBACTERIUM AVIUM COMPLEX;), M. xenopi (littorale), M. ulcerans, M. buruli, M. terrae, M. fortuitum (minetti, giae), M. chelonae.
Identifier: DOID:9004729
Synonyms: Atypical Mycobacterial Infection, Disseminated; Atypical Mycobacterial Infection, Familial Disseminated; Atypical Mycobacteriosis, Familial Disseminated; Atypical Mycobacterium Infection; Atypical Mycobacterium Infections; disseminated atypical mycobacterial infection
Parent terms: is a Mycobacterium Infections
Child terms with annotated genes: Buruli ulcer disease (1); immunodeficiency 117 (1); immunodeficiency 38 (1); immunodeficiency 27A (3); immunodeficiency 34 (1); immunodeficiency 33 (1); immunodeficiency 69 (1); Mycobacterium avium complex disease (10)
Evidence codes: EXP inferred from experiment; IAGP association of genotype and phenotype; IEP expression pattern; ISO sequence orthology

Genes annotated directly (6):
- IL12B (interleukin 12B): susceptibility, IAGP PMID:9854038
- IFNGR1 (interferon gamma receptor 1): EXP from CTD; IAGP from ClinVar PMID:10192386; IAGP from ClinVar PMID:10480427; 8 more | susceptibility, IAGP PMID:8960473
- IL18 (interleukin 18): IEP PMID:21045270
- STAT1 (signal transducer and activator of transcription 1): susceptibility, IAGP PMID:11452125
- CFTR (CF transmembrane conductance regulator): IAGP PMID:18703788; IAGP PMID:19858235 | susceptibility, IAGP PMID:23514810
- IL1R1 (interleukin 1 receptor type 1): ISO PMID:16797208

Further genes annotated to more specific terms (18):
- ADIPOQ (adiponectin, C1Q and collagen domain containing)
- IRF1 (interferon regulatory factor 1)
- IFNG (interferon gamma)
- IFNGR2 (interferon gamma receptor 2)
- VDR (vitamin D receptor)
- IKBKG (inhibitor of nuclear factor kappa B kinase regulatory subunit gamma)
- TNF (tumor necrosis factor)
- GC (GC vitamin D binding protein)
- SLC11A1 (solute carrier family 11 member 1)
- HLA-B (major histocompatibility complex, class I, B)
- IL17A (interleukin 17A)
- HLA-DRB1 (major histocompatibility complex, class II, DR beta 1)
- CXCL8 (C-X-C motif chemokine ligand 8)
- IL32 (interleukin 32)
- IL12RB1 (interleukin 12 receptor subunit beta 1)
- CYBB (cytochrome b-245 beta chain)
- MICA (MHC class I polypeptide-related sequence A)
- ISG15 (ISG15 ubiquitin like modifier)
